Organism: Homo sapiens
Source: Alliance of Genome Resources disease annotations
Evidence codes: IAGP association of genotype and phenotype

Associated genes (1):
- DIABLO (diablo IAP-binding mitochondrial protein): implicated, IAGP

Disease: autosomal dominant nonsyndromic deafness 64
An autosomal dominant nonsyndromic deafness that has material basis in mutation in the DIABLO gene on chromosome 12q24.
Identifier: DOID:0110585
Synonyms: autosomal dominant deafness 64; autosomal dominant nonsyndromic hearing loss 64; DFNA64
Parent terms: is a autosomal dominant nonsyndromic deafness
